Organism: Homo sapiens
Source: Probes & Drugs

Targets (5):
- ALOX15B (arachidonate 15-lipoxygenase type B): covalent
- ALOX5 (arachidonate 5-lipoxygenase): covalent; biochemical pActivity 4.75
- ALOX15 (arachidonate 15-lipoxygenase): covalent
- ALOX12 (arachidonate 12-lipoxygenase, 12S type): covalent; biochemical pActivity 4.82
- OXER1 (oxoeicosanoid receptor 1): agonist; biochemical pActivity 8.4; cellular pActivity 6.92

Compound: [3H]5-oxo-ETE
